Organism: Homo sapiens
Source: Enrichr library Rare Diseases AutoRIF ARCHS4 Predictions
Set type: genes associated with a disease
Resource: https://amp.pharm.mssm.edu/geneshot/

Genes (200):
NFKBIE ARHGAP45 ANXA11 TMEM127 CYTH4 SRC TNFRSF1B ELF4 FERMT3 TNFAIP2 CLCN7 TICAM1 ZNFX1 RASSF5 MYO9B SQOR TYMP HELZ2 OAS2 PLEKHM2 TYK2 PLEKHO1 ABCD1 IL27 BCL3
ARHGAP27 SLAMF7 FMNL1 CREG1 THEMIS2 PSAP PLAUR SPI1 PLEKHO2 EHD1 IL4R GAK SH3BP1 GMIP PARP12 ARID5A LYN C1QC CD68 CD53 LAMP1 IL10RA TOM1 RIPK1 MAP2K3
LILRB2 HCK SLAMF1 CH507-9B2.1 IRF5 MX2 ARHGEF1 IL1RN NUCB1 NCKAP1L RNF19B VASP MAPKAPK2 SBNO2 ARAP1 SMAP2 CD274 PLCB2 ADGRE2 TRAPPC10 GPR132 AP5B1 HLA-A TRAF1 STAT5A
IRF1 GRAMD1A LILRB1 OGFR RIN3 TMBIM1 AMPD3 ANAPC2 PILRA TNIP1 SOCS1 FURIN RAPGEF1 OSCAR SIGLEC9 MAN2B1 CHST11 DHX58 NOD2 RELB IRF7 SLC43A2 USF2 ADORA2A ELL
GNAI2 LCP1 TLR2 SIGLEC1 MGAT1 PPP1R18 PTPN1 SIRPA LCP2 MOB3C EFHD2 NFKB2 ICAM1 MMP19 TCIRG1 TNFRSF14 MLLT6 CD4 NLRC5 VAV1 ARHGEF11 STX11 WIPF1 ISY1-RAB43 STXBP2
ARHGAP4 TBC1D2B PIM3 CYTH1 PTPN6 PIK3AP1 CTSZ MYO1G ITGAX OASL TLN1 LGALS9 GRK2 EHBP1L1 CSK ACSL1 SEPTIN9 EMILIN2 UNC93B1 DOCK2 RHOG MAP3K11 CCRL2 RPS6KA1 STAT6
TGFB1 HCLS1 LILRB3 CHMP4B NCF2 CCR5 KHNYN LITAF LAPTM5 HLA-B SLC15A3 SUSD6 TPP1 FBRS ARHGAP30 GRN WAS RAB35 NINJ1 NFKB1 CORO7 PRKCD TRIM25 TAP1 WDR81
DNM2 SOCS3 GPSM3 TEP1 FCGRT ARRB2 GBP2 HLA-E ZC3H12A PFKFB3 LILRB4 STK40 PARP10 PPP6R1 SUN2 ARHGEF2 CRTC2 CEBPB PIK3R5 KLF13 CYBA EML3 SPHK1 GPR84 CMTR1

Set: Compartment syndrome
